spinal cord (part 10 of 13)
Mus musculus, Alliance of Genome Resources curated wild-type expression

Identifier: EMAPA:17577
Parent terms: part of central nervous system
Child terms with annotated genes: spinal cord floor plate (170); spinal cord lateral wall (1564); spinal cord roof plate (63); tail spinal cord (23); spinal cord meninges (141); spinal cord lumen (5); spinal cord central canal (38); spinal cord ependymal layer (7); spinal cord gray matter (279); spinal cord vascular element (22); spinal cord white matter (102); spinal cord region (164); cauda equina (4); spinal cord column (14)
Aspect: anatomical structure
Further genes annotated only to more specific terms: 707

Genes expressed here, continued:
- Prkab2: (TS28, knock-in reporter) PMID:24194600; (TS28, immunohistochemistry) PMID:10098881; 1 more
- Lrrk1: (TS22, RNA in situ) PMID:20403420
- Plxnb2: (TS22, RNA in situ) PMID:14681479; (TS22, RNA in situ) PMID:15661641; 1 more
- Stat1: (TS28, RT-PCR)
- Akap9: (TS23, RNA in situ) PMID:16602821
- Cspp1: (TS23, RNA in situ) PMID:21267068
- Pprc1: (TS21, RNA in situ) PMID:16033648; (TS27, RNA in situ) PMID:16033648
- Atf6b: (TS22, RNA in situ) PMID:14681479; (TS21, RNA in situ) PMID:15618518; 2 more
- Ube2o: (TS28, knock-in reporter) PMID:24194600
- Mrpl22: (TS28, knock-in reporter) PMID:24194600
- Chst7: (TS28, northern) PMID:10913333
- Islr2: (TS22, RNA in situ) PMID:14681479; (TS23, RNA in situ) PMID:25826454; 3 more
- Cops7b: (TS28, RNA in situ) PMID:16602821; (TS23, RNA in situ) PMID:16602821
- Grm4: (TS23, RNA in situ) PMID:16602821; (TS23, RNA in situ) PMID:21267068; 1 more
- Akr1b8: (TS28, knock-in reporter) PMID:24194600; (TS22, RNA in situ) PMID:14681479
- Ssbp4: (TS20, RNA in situ) PMID:26965372
- B3gat1: (TS22, RNA in situ) PMID:14681479; (TS20, RNA in situ) PMID:15939374
- Lrfn3: (TS28, knock-in reporter) PMID:24194600
- Rhod: (TS28, RT-PCR)
- R3hcc1l: (TS28, knock-in reporter) PMID:24194600
- Wdr17: (TS23, RNA in situ) PMID:21267068
- Ap2m1: (TS22, RNA in situ) PMID:14681479
- Tead2: (TS21, RNA in situ) PMID:15618518; (TS27, RNA in situ) PMID:15618518
- Smarce1: (TS21, RNA in situ) PMID:15618518; (TS27, RNA in situ) PMID:15618518
- Atp6v0d1: (TS28, RT-PCR)
- Oprk1: (TS28, RT-PCR); (TS23, RNA in situ) PMID:9502813; 4 more
- Bnip5: (TS23, RNA in situ) PMID:21267068
- Pcdhg: (TS22, RNA in situ) PMID:14681479
- Lrch1: (TS28, knock-in reporter) PMID:24194600
- Strn4: (TS28, knock-in reporter) PMID:24194600
- Dspp: (TS28, knock-in reporter) PMID:24194600
- Pla2g5: (TS22, RNA in situ) PMID:14681479
- Hoxd4: (TS27, RNA in situ) PMID:15618518; (TS22, RNA in situ) PMID:14681479; 5 more
- Fezf2: (TS23, RNA in situ) PMID:16602821; (TS28, RNA in situ) PMID:16602821
- Smn1: (TS24, western) PMID:16236758; (TS27, western) PMID:20019802; 14 more
- Acvr2a: (TS28, knock-in reporter) PMID:24194600; (TS28, RT-PCR) PMID:9610356; 2 more
- Plxnd1: (TS20, RNA in situ) PMID:11683995
- Pcsk5: (TS28, knock-in reporter) PMID:24194600
- Hspg2: (TS28, RT-PCR); (TS24, immunohistochemistry) PMID:8951060
- Npy5r: (TS28, RNA in situ) PMID:16602821; (TS23, RNA in situ) PMID:16602821
- Hsd17b7: (TS26, RT-PCR) PMID:32266943
- Srm: (TS22, RNA in situ) PMID:14681479
- Ndufa9: (TS22, RNA in situ) PMID:14681479
- Ndufc2: (TS22, RNA in situ) PMID:14681479
- Nr2c2: (TS21, RNA in situ) PMID:15618518; (TS28, RT-PCR); 2 more
- Gpr101: (TS22, RNA in situ) PMID:14681479
- Neil3: (TS23, RT-PCR) PMID:19426544; (TS28, RT-PCR) PMID:19426544; 2 more
- Crygb: (TS28, RNA in situ) PMID:16602821; (TS23, RNA in situ) PMID:16602821
- Tagln3 (transgelin 3): (TS28, RNA in situ) PMID:16602821; (TS23, RNA in situ) PMID:16602821
- Mex3a: (TS21, RNA in situ) PMID:16033648; (TS27, RNA in situ) PMID:16033648
- Cpt1c (carnitine palmitoyltransferase 1c): (TS28, knock-in reporter) PMID:24194600; (TS22, RNA in situ) PMID:14681479; 3 more
- Hsf2: (TS20, RNA in situ) PMID:9122205; (TS23, RNA in situ) PMID:9122205
- Lmbr1: (TS28, RT-PCR)
- Morc3: (TS22, RNA in situ) PMID:12466854
- Cflar: (TS28, RNA in situ) PMID:16602821; (TS23, RNA in situ) PMID:16602821
- Vps13c: (TS28, knock-in reporter) PMID:24194600
- Vstm5: (TS23, RNA in situ) PMID:25826454; (TS28, RT-PCR) PMID:27683913
- Trp53: (TS20, RNA in situ) PMID:9651526; (TS23, RNA in situ) PMID:16602821; 5 more
- Tmtc2: (TS23, RNA in situ) PMID:21267068
- Plcg1: (TS23, RNA in situ) PMID:21267068; (TS28, RT-PCR)
- Gfod1: (TS28, knock-in reporter) PMID:24194600
- Hmbs: (TS28, knock-in reporter) PMID:24194600
- Nxn: (TS28, knock-in reporter) PMID:24194600
- Gpi1: (TS22, RNA in situ) PMID:17626619; (TS22, RNA in situ) PMID:14681479
- Wdr12 (WD repeat domain 12): (TS28, RNA in situ) PMID:16602821; (TS28, knock-in reporter) PMID:24194600; 1 more
- Dmrt3: (TS20, RNA in situ) PMID:41630050; (TS22, RNA in situ) PMID:14681479; 2 more
- Serpinb6a: (TS23, RNA in situ) PMID:9174240; (TS28, northern) PMID:9875564
- Adrb3 (adrenergic receptor, beta 3): (TS28, RNA in situ) PMID:16602821; (TS23, RNA in situ) PMID:16602821
- Frs3: (TS22, RNA in situ) PMID:15094036
- Pgrmc1: (TS23, RNA in situ) PMID:21267068; (TS22, RNA in situ) PMID:14681479; 4 more
- Chst8: (TS28, knock-in reporter) PMID:24194600
- Chrna2: (TS28, RT-PCR)
- Jund: (TS28, RT-PCR); (TS22, RNA in situ) PMID:14681479
- Fer: (TS28, RNA in situ) PMID:16602821; (TS23, RNA in situ) PMID:16602821
- Cdh1 (cadherin 1): (TS28, RNA in situ) PMID:16602821; (TS20, immunohistochemistry) PMID:20004188; 3 more
- Rasd1: (TS28, knock-in reporter) PMID:24194600
- Sgsm3: (TS23, RNA in situ) PMID:21267068
- Top2a: (TS22, RNA in situ) PMID:14681479
- Slc52a3: (TS28, RT-PCR) PMID:26976849
- Retreg2: (TS23, RNA in situ) PMID:21267068; (TS22, RNA in situ) PMID:19838196; 1 more
- Tfdp1: (TS27, RNA in situ) PMID:15618518; (TS21, RNA in situ) PMID:15618518
- Casz1: (TS20, knock-in reporter) PMID:25190801; (TS28, knock-in reporter) PMID:24194600
- Tap1 (transporter 1, ATP-binding cassette, sub-family B (MDR/TAP)): (TS23, RNA in situ) PMID:21267068
- Parp2 (poly (ADP-ribose) polymerase family, member 2): (TS23, RNA in situ) PMID:16602821; (TS28, RNA in situ) PMID:16602821
- Cd53 (CD53 antigen): (TS28, RT-PCR)
- Phgdh: (TS22, RNA in situ) PMID:14681479
- Slc39a3: (TS23, RNA in situ) PMID:21267068; (TS22, RNA in situ) PMID:14681479
- Tpcn2: (TS28, knock-in reporter) PMID:24194600
- Tm4sf20: (TS28, RNA in situ) PMID:16602821; (TS23, RNA in situ) PMID:16602821
- Slc6a12: (TS28, RT-PCR)
- Ipo13: (TS23, RNA in situ) PMID:21267068
- Scmh1: (TS22, RNA in situ) PMID:10653359; (TS21, RNA in situ) PMID:10653359
- Tprn: (TS28, knock-in reporter) PMID:24194600
- Brca2: (TS28, RT-PCR)
- S1pr2: (TS28, RNA in situ) PMID:16602821; (TS23, RNA in situ) PMID:16602821
- Trim44 (tripartite motif-containing 44): (TS23, RNA in situ) PMID:16602821; (TS28, RNA in situ) PMID:16602821
- Amer3: (TS22, RNA in situ) PMID:20503382; (TS20, RNA in situ) PMID:20503382; 1 more
- Rai2: (TS22, RNA in situ) PMID:8314004
- Prmt1: (TS21, RNA in situ) PMID:16033648; (TS27, RNA in situ) PMID:16033648
- Slc11a1: (TS28, RT-PCR)
- Slc30a1: (TS22, RNA in situ) PMID:14681479
- Sprr1a: (TS22, RNA in situ) PMID:14681479
- Laptm4b: (TS24, RNA in situ) PMID:15226823
- Foxa1: (TS22, RNA in situ) PMID:14681479; (TS28, RNA in situ) PMID:16602821; 2 more
- Thtpa: (TS22, RNA in situ) PMID:14681479
- Ntrk3: (TS26, RNA in situ) PMID:23954828; (TS22, RNA in situ) PMID:23954828; 13 more
- Ssh1: (TS22, RNA in situ) PMID:14531860
- Irak2: (TS28, knock-in reporter) PMID:24194600
- Dner: (TS23, RNA in situ) PMID:21267068
- Hc: (TS28, knock-in reporter) PMID:24194600
- Gemin2: (TS28, RNA in situ) PMID:16602821; (TS27, western) PMID:16236758; 4 more
- Eps15l1: (TS22, immunohistochemistry) PMID:10906484
- Rfx4: (TS21, RNA in situ) PMID:15618518; (TS27, RNA in situ) PMID:15618518
- Cdh8: (TS23, RT-PCR) PMID:22860215; (TS26, RT-PCR) PMID:22860215; 7 more
- Rbfox3: (TS20, immunohistochemistry) PMID:1483388; (TS20, immunohistochemistry) PMID:12798297; 20 more
- Narf: (TS23, RNA in situ) PMID:21267068
- Adgre1: (TS22, immunohistochemistry) PMID:7869079; (TS28, RT-PCR) PMID:11005868; 2 more
- Haghl: (TS22, RNA in situ) PMID:14681479
- Frem2: (TS21, immunohistochemistry) PMID:17251066
- Tfap2a: (TS23, RNA in situ) PMID:7555706; (TS21, RNase protection) PMID:1989904; 9 more
- Arrdc1 (arrestin domain containing 1): (TS28, knock-in reporter) PMID:24194600
- Nmu: (TS28, knock-in reporter) PMID:24194600
- Wnt5b: (TS28, knock-in reporter) PMID:24194600; (TS23, RNA in situ) PMID:16602821; 5 more
- Atat1 (alpha tubulin acetyltransferase 1): (TS28, RT-PCR) PMID:23275437; (TS23, RNA in situ) PMID:21267068
- Irx5: (TS21, RNA in situ) PMID:15618518; (TS20, RNA in situ) PMID:11520674
- Gli1: (TS28, RNA in situ) PMID:16602821
- Gnpda2: (TS28, knock-in reporter) PMID:24194600
- Upp1 (uridine phosphorylase 1): (TS22, RNA in situ) PMID:14681479
- Hoxa2: (TS22, RNA in situ) PMID:14681479; (TS28, RT-PCR); 2 more
- Cadps2: (TS24, immunohistochemistry) PMID:16506193; (TS28, immunohistochemistry) PMID:16506193
- Gad1: (TS28, RT-PCR); (TS22, RNA in situ) PMID:14681479; 4 more
- Rgma: (TS27, northern) PMID:14749425; (TS22, RNA in situ) PMID:15053976; 3 more
- Kcnc2: (TS28, knock-in reporter) PMID:24194600
- Tra2b: (TS21, RNA in situ) PMID:16033648; (TS27, RNA in situ) PMID:16033648
- Htr7: (TS28, RT-PCR)
- Zfp811: (TS23, RNA in situ) PMID:21267068
- Crhr2: (TS28, RNA in situ) PMID:16602821; (TS23, RNA in situ) PMID:16602821; 1 more
- Ank1: (TS28, RNA in situ) PMID:16602821
- Med1: (TS28, RNA in situ) PMID:16602821; (TS23, RNA in situ) PMID:16602821
- Mrgpre: (TS28, knock-in reporter) PMID:24194600
- Rasgrf1 (RAS protein-specific guanine nucleotide-releasing factor 1): (TS22, RNA in situ) PMID:14681479; (TS22, RNA in situ) PMID:17953485; 2 more
- Calm2: (TS22, RNA in situ) PMID:14681479; (TS21, RNA in situ) PMID:37524711
- Lancl2: (TS23, RNA in situ) PMID:21267068
- Gjd2: (TS25, RNA in situ) PMID:11117498; (TS21, RNA in situ) PMID:11117498; 3 more
- Nectin3: (TS28, RNA in situ) PMID:25826454; (TS28, RNA in situ) PMID:16602821; 3 more
- Uhrf1: (TS21, RNA in situ) PMID:15618518
- Lsm4: (TS27, RNA in situ) PMID:16033648; (TS21, RNA in situ) PMID:16033648
- Rexo1: (TS28, RNA in situ) PMID:16602821; (TS23, RNA in situ) PMID:16602821
- Ghrhr: (TS28, knock-in reporter) PMID:24194600
- Dlat: (TS22, RNA in situ) PMID:14681479
- Sgms1 (sphingomyelin synthase 1): (TS22, RNA in situ) PMID:14681479
- Pcdhb9: (TS24, RT-PCR) PMID:18279309; (TS27, RT-PCR) PMID:18279309; 4 more
- Plpp1: (TS22, RNA in situ) PMID:14681479
- Ube3a: (TS28, RNA in situ) PMID:16602821; (TS23, RNA in situ) PMID:16602821
- Cox5a: (TS22, RNA in situ) PMID:14681479
- Ptgds: (TS28, RT-PCR) PMID:11005868
- Ndufb11: (TS23, RNA in situ) PMID:16602821; (TS28, RNA in situ) PMID:16602821; 1 more
- Map4k2: (TS28, RT-PCR)
- Kcnab2: (TS23, RNA in situ) PMID:16602821; (TS28, RT-PCR); 1 more
- Prpsap2: (TS23, RNA in situ) PMID:21267068
- Atg16l1: (TS28, RNA in situ) PMID:16602821; (TS23, RNA in situ) PMID:16602821
- Baz2a: (TS28, RNA in situ) PMID:16602821; (TS23, RNA in situ) PMID:16602821; 2 more
- Mmp24: (TS23, RNA in situ) PMID:21267068
- Gpr139: (TS28, knock-in reporter) PMID:24194600; (TS26, RNA in situ) PMID:16378626; 1 more
- Grin1: (TS23, RNA in situ) PMID:16602821; (TS26, immunohistochemistry) PMID:10531433; 3 more
- Ackr1: (TS23, RNA in situ) PMID:16602821; (TS23, RNA in situ) PMID:21267068; 2 more
- Frzb (frizzled-related protein): (TS28, RT-PCR); (TS22, RNA in situ) PMID:14681479; 1 more
- Neurod1: (TS21, RNA in situ) PMID:15618518; (TS21, RNA in situ) PMID:8858147; 4 more
- Ankfy1: (TS27, RNA in situ) PMID:28588446; (TS27, RNA in situ) PMID:15618518; 11 more
- Sh3rf3: (TS23, RNA in situ) PMID:21267068
- Ceacam14: (TS23, RNA in situ) PMID:16602821; (TS28, RNA in situ) PMID:16602821
- Map2: (TS22, immunohistochemistry) PMID:9100133; (TS22, immunohistochemistry) PMID:16914739; 10 more
- Trim45: (TS21, RNA in situ) PMID:15618518
- Nfat5 (nuclear factor of activated T cells 5): (TS25, immunohistochemistry) PMID:11934689; (TS23, RNA in situ) PMID:21267068
- Chrac1: (TS28, knock-in reporter) PMID:24194600
- Ccdc120: (TS28, knock-in reporter) PMID:24194600
- Rhov: (TS23, RNA in situ) PMID:21267068
- Nt5c3: (TS22, RNA in situ) PMID:14681479; (TS20, RNA in situ) PMID:11180800; 1 more
- Gpr19 (G protein-coupled receptor 19): (TS28, RT-PCR); (TS28, knock-in reporter)
- Wwp1: (TS20, RNA in situ) PMID:36002265
- Fev (FEV transcription factor, ETS family member): (TS27, RNA in situ) PMID:15618518
- Cct8: (TS22, RNA in situ) PMID:12466854
- Lalba: (TS22, RNA in situ) PMID:14681479
- Zrsr2: (TS28, RT-PCR); (TS21, RNA in situ) PMID:16033648
- Dolpp1: (TS22, RNA in situ) PMID:14681479
- Ak2: (TS28, RT-PCR)
- Eps8l1: (TS28, knock-in reporter) PMID:24194600
- Rbms1: (TS28, RNA in situ) PMID:16602821; (TS21, RNA in situ) PMID:16033648; 2 more
- Gucy2d (guanylate cyclase 2d): (TS20, RT-PCR) PMID:17954614
- Tmeff2: (TS28, knock-in reporter) PMID:22828515
- Dpf2: (TS28, RNA in situ) PMID:16602821; (TS23, RNA in situ) PMID:16602821; 2 more
- Ralyl: (TS23, RNA in situ) PMID:21267068
- Rnaset2b: (TS22, RNA in situ) PMID:14681479; (TS28, knock-in reporter) PMID:24194600
- Pik3cd: (TS23, RNA in situ) PMID:21267068
- Slc12a6: (TS20, RNA in situ) PMID:11395011; (TS26, RNA in situ) PMID:11395011
- Rmst: (TS28, northern) PMID:20062813
- Kcnj3: (TS28, knock-in reporter) PMID:24194600; (TS28, RT-PCR)
- Grik3: (TS28, RT-PCR) PMID:23076118; (TS27, RT-PCR) PMID:23076118; 1 more
- Adora2a: (TS23, RNA in situ) PMID:16602821; (TS28, RNA in situ) PMID:16602821; 1 more
- Rab5b (RAB5B, member RAS oncogene family): (TS28, RNA in situ) PMID:16602821; (TS23, RNA in situ) PMID:16602821
- Fgfr2: (TS28, northern) PMID:8382556; (TS20, RNA in situ) PMID:1667382; 5 more
- Tmprss3: (TS22, RNA in situ) PMID:12466854
- Itga6: (TS28, RT-PCR); (TS20, RNA in situ) PMID:12843252; 1 more
- Dok6: (TS23, RNA in situ) PMID:21267068
- Adrb2: (TS28, RNA in situ) PMID:16602821; (TS23, RNA in situ) PMID:16602821
- Bcas2: (TS23, RNA in situ) PMID:21267068; (TS23, RNA in situ) PMID:16602821; 1 more
- Lrrtm3: (TS23, RT-PCR) PMID:17098871; (TS26, RT-PCR) PMID:17098871; 4 more
- Sbf2: (TS21, RNA in situ) PMID:16750429; (TS28, RT-PCR) PMID:16750429; 1 more
- Tbce: (TS23, RNA in situ) PMID:21267068
- Nkain4: (TS22, RNA in situ) PMID:14681479; (TS28, RNA in situ) PMID:16602821; 1 more
- P4ha3: (TS22, RNA in situ) PMID:41999892; (TS22, RNA in situ) PMID:14681479
- Notch2: (TS23, RNA in situ) PMID:16602821; (TS28, RNA in situ) PMID:16602821
- Prmt8: (TS27, RNA in situ) PMID:16033648; (TS24, RNA in situ) PMID:17512914; 1 more
- Dmap1 (DNA methyltransferase 1-associated protein 1): (TS28, knock-in reporter) PMID:24194600
- Igfbpl1: (TS22, RNA in situ) PMID:17953485; (TS22, RNA in situ) PMID:14681479; 2 more
- Wls: (TS21, immunohistochemistry) PMID:20549736; (TS22, immunohistochemistry) PMID:20549736; 2 more
- Abcf2: (TS22, RNA in situ) PMID:14681479
- Atp6v1g2: (TS22, RNA in situ) PMID:14681479
- Nsmf: (TS22, RNA in situ) PMID:15018815; (TS28, RNA in situ) PMID:16602821; 1 more
- Gkap1: (TS28, knock-in reporter) PMID:24194600
- Sstr1: (TS23, RNA in situ) PMID:16602821; (TS28, RT-PCR); 1 more
- Tenm2: (TS22, RNA in situ) PMID:14681479; (TS22, RNA in situ) PMID:17953485; 1 more
- Epb41l2: (TS23, RNA in situ) PMID:16602821; (TS28, RNA in situ) PMID:16602821
- Xiap: (TS28, RT-PCR)
- Dpcd: (TS23, RT-PCR) PMID:38280229; (TS20, RT-PCR) PMID:38280229; 1 more
- Rnf128 (ring finger protein 128): (TS21, RNA in situ) PMID:15618518; (TS22, RNA in situ) PMID:14681479
- Cxxc1: (TS27, RNA in situ) PMID:15618518; (TS23, RNA in situ) PMID:16602821; 2 more
- Slc23a2: (TS28, RNA in situ) PMID:16602821; (TS23, RNA in situ) PMID:16602821
- Moap1 (modulator of apoptosis 1): (TS23, RNA in situ) PMID:21267068
- Atp6ap1: (TS22, RNA in situ) PMID:14681479
- Itfg1: (TS23, RNA in situ) PMID:21267068
- Cdh20: (TS22, RNA in situ) PMID:14681479; (TS23, RNA in situ) PMID:16602821; 1 more
- Prps1: (TS23, RNA in situ) PMID:16602821; (TS28, RNA in situ) PMID:16602821
- Parp16: (TS28, knock-in reporter) PMID:24194600
- Slc30a7: (TS27, RNA in situ) PMID:15618518
- Sf3a3 (splicing factor 3a, subunit 3): (TS21, RNA in situ) PMID:16033648; (TS27, RNA in situ) PMID:16033648
- Acat3: (TS23, RNA in situ) PMID:21267068
- Nhlh1: (TS20, RNA in situ) PMID:1729708; (TS21, RNA in situ) PMID:1729708; 2 more
- Snurf: (TS23, RNA in situ) PMID:21267068
- Gas1: (TS20, RNA in situ) PMID:11356029; (TS23, RNA in situ) PMID:16602821; 4 more
- Nt5c2: (TS22, RNA in situ) PMID:14681479
- Ctf1: (TS21, RNA in situ) PMID:8755479; (TS23, immunohistochemistry) PMID:8625793
- Gstm2: (TS22, RNA in situ) PMID:14681479; (TS23, RNA in situ) PMID:16602821; 1 more
- Plk3: (TS28, RNA in situ) PMID:16602821; (TS21, RNA in situ) PMID:15890332; 1 more
- Trpv6: (TS23, RNA in situ) PMID:16602821; (TS28, RNA in situ) PMID:16602821
- Ptgdr: (TS28, RT-PCR)
- Myo1b: (TS28, RNA in situ) PMID:16602821; (TS23, RNA in situ) PMID:16602821
- Tubb2a: (TS28, RT-PCR)
- Cep120: (TS23, RNA in situ) PMID:16602821; (TS23, RNA in situ) PMID:21267068; 1 more
- Cxcr3: (TS28, RT-PCR)
- Mapk8ip2: (TS22, RNA in situ) PMID:14681479; (TS23, RNA in situ) PMID:21267068
- Srrm3: (TS28, RT-PCR) PMID:30995482
- Igdcc3: (TS28, RNA in situ) PMID:16602821; (TS23, RNA in situ) PMID:16602821; 1 more
- Ror2: (TS20, RNA in situ) PMID:10651906
- Pomc: (TS21, RNA in situ) PMID:29316344
- Zfp668: (TS27, RNA in situ) PMID:15618518
- Chga: (TS23, RNA in situ) PMID:21267068; (TS28, RT-PCR)
- Mir325 (microRNA 325): (TS26, knock-in reporter) PMID:22570807
- Nes: (TS28, knock-in reporter) PMID:24194600; (TS28, RNA in situ) PMID:16602821; 14 more
- Manf: (TS28, RNA in situ) PMID:16602821; (TS28, immunohistochemistry) PMID:18718866; 1 more
- Hes6 (hairy and enhancer of split 6): (TS20, RNA in situ) PMID:10851137; (TS25, RNA in situ) PMID:10851137; 5 more
- Olig1 (oligodendrocyte transcription factor 1): (TS26, RNA in situ) PMID:11955448; (TS23, RNA in situ) PMID:16602821; 10 more
- Csnk1d: (TS28, RNA in situ) PMID:16602821; (TS23, RNA in situ) PMID:21267068; 1 more
- Fgf12: (TS26, RNA in situ) PMID:10644718; (TS20, RNA in situ) PMID:9232594; 3 more
- Snhg8: (TS22, RNA in situ) PMID:14681479
- Src: (TS20, immunohistochemistry); (TS21, immunohistochemistry); 1 more
- Uri1: (TS23, RNA in situ) PMID:21267068; (TS23, immunohistochemistry) PMID:9878255
- Scn9a: (TS28, RT-PCR)
- Aatf: (TS28, RNA in situ) PMID:16602821; (TS23, knock-in reporter) PMID:11071758; 1 more
- Pcdhb22: (TS20, RT-PCR) PMID:18279309; (TS26, RT-PCR) PMID:18279309; 4 more
- Golga4: (TS22, RNA in situ) PMID:14681479
- Adam21: (TS28, RT-PCR)
- Plxnb3: (TS20, RNA in situ) PMID:11683995
- Cbx2: (TS28, knock-in reporter) PMID:24194600
- Sin3b: (TS28, RNA in situ) PMID:16602821; (TS27, RNA in situ) PMID:15618518; 2 more
- Cdh6: (TS20, RNA in situ) PMID:9675053; (TS20, RNA in situ) PMID:10757804; 3 more
- Ccndbp1: (TS20, RNA in situ) PMID:17256742; (TS28, RT-PCR)
- Col20a1: (TS28, RNA in situ) PMID:16602821; (TS23, RNA in situ) PMID:16602821
- Zfp157: (TS22, knock-in reporter) PMID:23315963; (TS20, knock-in reporter) PMID:23315963
- Ptpn4: (TS28, RT-PCR) PMID:19107198
- G3bp2: (TS27, RNA in situ) PMID:16033648; (TS21, RNA in situ) PMID:16033648
- Ephb3: (TS28, RNA in situ) PMID:16602821; (TS24, RNA in situ) PMID:7478528; 2 more
- Elmod1 (ELMO/CED-12 domain containing 1): (TS28, knock-in reporter) PMID:24194600
- Pisd (phosphatidylserine decarboxylase): (TS28, RNA in situ) PMID:16602821; (TS22, RNA in situ) PMID:14681479; 2 more
- Tmem14c: (TS23, RNA in situ) PMID:21267068
- Washc5 (WASH complex subunit 5): (TS23, RNA in situ) PMID:21267068
- Prr12: (TS28, RNA in situ) PMID:16602821; (TS23, RNA in situ) PMID:16602821
- Sat1: (TS22, RNA in situ) PMID:14681479
- Ahctf1: (TS28, RNA in situ) PMID:16602821; (TS23, RNA in situ) PMID:16602821; 1 more
- C1qtnf5: (TS28, knock-in reporter) PMID:24194600
- Mettl2: (TS23, RNA in situ) PMID:16602821; (TS28, RNA in situ) PMID:16602821
- Traf4: (TS20, RNA in situ) PMID:9507120; (TS22, RNA in situ) PMID:14681479
- Smc2: (TS28, RT-PCR); (TS21, RT-PCR) PMID:19114063
- Gsta4: (TS22, RNA in situ) PMID:14681479
- Scpep1: (TS28, RNA in situ) PMID:16602821; (TS23, RNA in situ) PMID:16602821
- Wnt1 (WNT family member 1): (TS20, northern) PMID:3594565; (TS28, RNA in situ) PMID:16602821; 14 more
- Suv39h1: (TS28, RNA in situ) PMID:16602821; (TS23, RNA in situ) PMID:16602821
- Sdc4: (TS28, knock-in reporter) PMID:24194600
- Selenop: (TS20, RNA in situ) PMID:18956332
- Lpar4: (TS28, knock-in reporter) PMID:24194600
- Rab4a: (TS28, knock-in reporter) PMID:24194600
- Hspa5: (TS28, knock-in reporter) PMID:24194600; (TS28, RT-PCR)
- Emp1: (TS23, immunohistochemistry) PMID:10521561
- Gldc: (TS22, RNA in situ) PMID:14681479; (TS28, RNA in situ) PMID:16602821; 1 more
- Elf2: (TS27, RNA in situ) PMID:15618518; (TS23, RNA in situ) PMID:16602821; 1 more
- Ntm: (TS23, RNA in situ) PMID:16602821; (TS23, RNA in situ) PMID:25826454; 4 more
- Clvs1: (TS28, knock-in reporter) PMID:24194600
- Rnf44 (ring finger protein 44): (TS21, RNA in situ) PMID:15618518
- Mab21l2: (TS20, RNA in situ) PMID:10556287; (TS20, RNA in situ) PMID:10495284; 3 more
- Polr1b: (TS27, RNA in situ) PMID:16033648; (TS21, RNA in situ) PMID:16033648; 1 more
- Glra3: (TS28, RT-PCR)
- Qtman: (TS23, RNA in situ) PMID:21267068
- Capn5 (calpain 5): (TS28, RT-PCR); (TS28, knock-in reporter)
- Gphn: (TS26, immunohistochemistry) PMID:10900017; (TS23, RNA in situ) PMID:16602821; 1 more
- Mobp: (TS22, RT-PCR) PMID:9272636; (TS28, RT-PCR) PMID:9272636; 7 more
- Pabpc6: (TS27, RNA in situ) PMID:16033648; (TS21, RNA in situ) PMID:16033648
- Arxes1: (TS23, RNA in situ) PMID:21267068
- Aatk: (TS28, RNA in situ) PMID:29556912
- Zfp609: (TS28, knock-in reporter) PMID:24194600
- Coxfa4: (TS23, RNA in situ) PMID:21267068; (TS22, RNA in situ) PMID:14681479
- Plekha8: (TS28, knock-in reporter) PMID:24194600
- Pla2g2f: (TS22, RNA in situ) PMID:14681479
- Rbfox1: (TS27, RNA in situ) PMID:16033648; (TS24, immunohistochemistry) PMID:11471052; 4 more
- Grb2: (TS27, RNA in situ) PMID:7689150; (TS24, RNA in situ) PMID:7689150; 1 more
- Rufy2: (TS27, RNA in situ) PMID:16033648; (TS21, RNA in situ) PMID:16033648
- Orai2: (TS23, RNA in situ) PMID:21267068
- Htr2c: (TS28, RNA in situ) PMID:16602821; (TS28, RT-PCR)
- Apoe: (TS28, RNA in situ) PMID:16602821; (TS22, RNA in situ) PMID:14681479; 2 more
- Nr6a1: (TS21, RNA in situ) PMID:15618518; (TS28, knock-in reporter) PMID:24194600
- Etf1: (TS23, RNA in situ) PMID:16602821; (TS28, RNA in situ) PMID:16602821
- Nup98: (TS21, RNA in situ) PMID:16033648
- Pabpn1: (TS23, RNA in situ) PMID:16602821; (TS28, RNA in situ) PMID:16602821; 2 more
- Htr3a: (TS28, RT-PCR); (TS28, RNA in situ) PMID:16602821; 1 more
- Cacna1b: (TS28, knock-in reporter) PMID:24194600
- Esco2: (TS22, RNA in situ) PMID:14681479
- Pfkfb2: (TS22, RNA in situ) PMID:14681479
- Zfhx4: (TS21, RNA in situ) PMID:15618518
- Palm3: (TS23, RNA in situ) PMID:21267068
- Ralgds: (TS23, RNA in situ) PMID:21267068
- Lypla1: (TS28, knock-in reporter) PMID:24194600
- Fndc5: (TS21, RNA in situ) PMID:12112469
- Akt3: (TS28, RNA in situ) PMID:16602821; (TS23, RNA in situ) PMID:21267068; 1 more
- Arap1 (ArfGAP with RhoGAP domain, ankyrin repeat and PH domain 1): (TS28, knock-in reporter) PMID:24194600
- Ilk: (TS28, RT-PCR); (TS28, knock-in reporter) PMID:24194600
- Tmed4: (TS28, RNA in situ) PMID:16602821; (TS23, RNA in situ) PMID:16602821
- Zfp961: (TS28, knock-in reporter) PMID:24194600; (TS23, RNA in situ) PMID:16602821; 1 more
- Ndrg2 (N-myc downstream regulated gene 2): (TS27, RNA in situ) PMID:15618518; (TS22, RNA in situ) PMID:14681479; 1 more
- Fam222b (family with sequence similarity 222, member B): (TS28, RNA in situ) PMID:16602821; (TS23, RNA in situ) PMID:16602821
- Brms1: (TS28, knock-in reporter) PMID:24194600
- Map2k3: (TS22, RNA in situ) PMID:14681479
- Stmn3 (stathmin-like 3): (TS22, RNA in situ) PMID:14681479
- Cdk9: (TS28, knock-in reporter) PMID:24194600
- Ap3m2: (TS23, RNA in situ) PMID:21267068
- Borcs8: (TS28, knock-in reporter) PMID:24194600
- Prss12: (TS28, RT-PCR)
- Acvrl1: (TS28, RT-PCR); (TS28, knock-in reporter); 2 more
- Slc23a3: (TS28, RT-PCR)
- Stk24: (TS23, immunohistochemistry) PMID:34518307
- C1qtnf2: (TS28, knock-in reporter) PMID:24194600
- Bnip3: (TS28, RNA in situ) PMID:16602821; (TS23, RNA in situ) PMID:16602821
- Prkcsh: (TS28, knock-in reporter) PMID:24194600
- Coro1b: (TS20, immunohistochemistry) PMID:23562652
- Ext1: (TS22, RNA in situ) PMID:14681479
- Popdc3: (TS28, knock-in reporter) PMID:24194600
- Crxos: (TS28, RNA in situ) PMID:16602821; (TS23, RNA in situ) PMID:16602821
- BC005537: (TS28, RNA in situ) PMID:16602821; (TS23, RNA in situ) PMID:16602821
- Lmo1: (TS21, RNA in situ) PMID:15618518; (TS26, RNA in situ) PMID:2052354; 3 more
- Top2b: (TS28, RNA in situ) PMID:16602821; (TS23, RNA in situ) PMID:16602821
- Sorbs2: (TS28, knock-in reporter) PMID:24194600
- Htr2b: (TS23, RNA in situ) PMID:16602821; (TS28, RNA in situ) PMID:16602821; 1 more
- Rubcn: (TS28, RNA in situ) PMID:16602821; (TS23, RNA in situ) PMID:16602821
- Chkb: (TS22, RNA in situ) PMID:14681479
- Camkv: (TS23, RNA in situ) PMID:21267068
- Ryr1: (TS20, RT-PCR) PMID:26025922; (TS22, RT-PCR) PMID:26025922; 1 more
- Sts: (TS26, RNA in situ) PMID:9348204
- Hdac9: (TS22, RNA in situ) PMID:11390982; (TS20, RNA in situ) PMID:11390982
- Chn2: (TS28, RNA in situ) PMID:16602821; (TS23, RNA in situ) PMID:16602821
- Sorcs3: (TS24, RNA in situ) PMID:24715575; (TS26, RNA in situ) PMID:24715575; 2 more
- Draxin: (TS21, RNA in situ) PMID:19857465; (TS26, RNA in situ) PMID:19857465
- Cacna1h (calcium channel, voltage-dependent, T type, alpha 1H subunit): (TS23, RNA in situ) PMID:12060068; (TS20, RNA in situ) PMID:12060068; 1 more
- Atxn3: (TS28, western) PMID:15233999
- Myl4: (TS28, RT-PCR)
- Fam20c: (TS28, knock-in reporter) PMID:24194600
- Chrnb2: (TS28, RNA in situ) PMID:16602821; (TS28, knock-in reporter) PMID:24194600; 2 more
- Cd96: (TS23, RNA in situ) PMID:21267068
- Cpxm1: (TS22, RNA in situ) PMID:14681479
- Adrb1: (TS28, RT-PCR)
- Zbed4: (TS28, knock-in reporter) PMID:24194600
- Mtmr7: (TS28, RNA in situ) PMID:16602821; (TS23, RNA in situ) PMID:16602821; 2 more
- Cyp51: (TS22, RNA in situ) PMID:14681479; (TS23, RNA in situ) PMID:21267068
- Cdc7 (cell division cycle 7): (TS23, RNA in situ) PMID:21267068
- Aldh2: (TS22, RNA in situ) PMID:14681479
- Dclre1b: (TS27, RNA in situ) PMID:16033648; (TS21, RNA in situ) PMID:16033648
- Fos: (TS28, RT-PCR)
- Armh4 (armadillo-like helical domain containing 4): (TS21, RNA in situ) PMID:31655130
- Pard6a: (TS28, knock-in reporter) PMID:24194600
- Rhou: (TS20, RNA in situ) PMID:11459829
- Slc8a3: (TS28, knock-in reporter) PMID:24194600
- Gpd1l: (TS22, RNA in situ) PMID:14681479
- Fbxl16: (TS21, RNA in situ) PMID:17603280; (TS28, knock-in reporter) PMID:24194600
- Pttg1: (TS28, RNA in situ) PMID:16602821; (TS23, RNA in situ) PMID:16602821
- Cyth1: (TS20, immunohistochemistry) PMID:30674481
- Zwilch: (TS28, knock-in reporter) PMID:24194600
- Ecel1: (TS28, RNA in situ) PMID:16602821; (TS25, RT-PCR) PMID:26951213; 2 more
- Limch1: (TS28, RNA in situ) PMID:16602821; (TS28, knock-in reporter) PMID:24194600; 1 more
- Atp6v1c1 (ATPase, H+ transporting, lysosomal V1 subunit C1): (TS22, RNA in situ) PMID:14681479
- Rhbdl1: (TS23, RNA in situ) PMID:21267068
- Adora2b: (TS28, RNA in situ) PMID:16602821; (TS21, immunohistochemistry) PMID:12798294; 3 more
- Six5: (TS22, RNA in situ) PMID:14681479; (TS27, RNA in situ) PMID:19741146; 1 more
- Miat: (TS20, RNA in situ) PMID:29237115
- Trp53bp1: (TS23, RNA in situ) PMID:21267068
- Dlx6: (TS28, RNA in situ) PMID:16602821; (TS22, RNA in situ) PMID:14681479; 1 more
- Kcnj6: (TS22, RNA in situ) PMID:12466854; (TS22, RNA in situ) PMID:17953485; 3 more
- Pnisr: (TS23, RNA in situ) PMID:21267068
- Map2k1: (TS22, RNA in situ) PMID:14681479
- Chmp2a: (TS23, RNA in situ) PMID:21267068
- Tuba3b: (TS23, RNA in situ) PMID:21267068
- Septin6 (septin 6): (TS28, RNA in situ) PMID:16602821; (TS23, RNA in situ) PMID:16602821; 1 more
- Vps37d: (TS28, knock-in reporter) PMID:24194600
- Slx9: (TS22, RNA in situ) PMID:12466854
- Phip: (TS28, RNA in situ) PMID:16602821; (TS23, RNA in situ) PMID:16602821; 1 more
- Pax8: (TS20, RNA in situ) PMID:1723950
- Akap12: (TS23, RNA in situ) PMID:16602821; (TS28, RNA in situ) PMID:16602821
- Dmd: (TS22, RNA in situ) PMID:1429837
- Ppp1r16b: (TS28, RNA in situ) PMID:16602821; (TS23, RNA in situ) PMID:16602821
- Iars2: (TS22, RNA in situ) PMID:14681479
- Snx18: (TS28, knock-in reporter) PMID:24194600
- Tmem97: (TS28, knock-in reporter) PMID:24194600
- Fry: (TS20, RNA in situ) PMID:19243017
- S100a10: (TS28, RNA in situ) PMID:16602821; (TS23, RNA in situ) PMID:16602821; 1 more
- Sox7 (SRY (sex determining region Y)-box 7): (TS21, RNA in situ) PMID:15618518
- Ifng (interferon gamma): (TS28, knock-in reporter) PMID:24194600
- Pmm1: (TS22, RNA in situ) PMID:14681479
- Adam23: (TS28, knock-in reporter) PMID:24194600
- Acsl5: (TS22, RNA in situ) PMID:14681479; (TS28, knock-in reporter) PMID:24194600; 1 more
- Kcnj11: (TS28, knock-in reporter) PMID:24194600
- Ifitm1: (TS28, knock-in reporter) PMID:24194600
- Slc35e2: (TS28, knock-in reporter) PMID:24194600
- Ankrd54: (TS28, RNA in situ) PMID:16602821; (TS23, RNA in situ) PMID:16602821
- Tmem130: (TS23, RNA in situ) PMID:21267068
- Shh: (TS20, RNA in situ) PMID:9636069; (TS20, RNA in situ) PMID:8756299; 6 more
